# Klippel-Feil syndrome 4

Organism: Rattus norvegicus
Source: Rat Genome Database disease ontology annotations
Evidence codes: ISO sequence orthology

A Klippel-Feil syndrome that has material basis in homozygous mutation in the MYO18B gene on chromosome 22q12.

Genes annotated directly (1):
- Myo18b (myosin XVIIIb): ISO from OMIM; ISO from ClinVar PMID:16199547

Identifier: DOID:0080592
Synonyms: KFS4; Klippel-Feil anomaly-myopathy-facial dysmorphism syndrome; Klippel-Feil syndrome 4, autosomal recessive, with myopathy and facial dysmorphism; Klippel-Feil syndrome 4, autosomal recessive, with nemaline myopathy and facial dysmorphism; MYO18B-related condition; MYO18B-RELATED DISORDERS
Parent terms: is a autosomal recessive disease; is a Klippel-Feil syndrome; is a nemaline myopathy; is a Craniofacial Abnormalities
